dek
Homo sapiens, Harmonizome dataset GeneRIF Biological Term Annotations

DEK proto-oncogene. This gene encodes a protein with one SAP domain. This protein binds to cruciform and superhelical DNA and induces positive supercoils into closed circular DNA, and is also involved in splice site selection during mRNA processing. Chromosomal aberrations involving this region, increased expression of this gene, and the presence of antibodies against this protein are all associated with various diseases. Two transcript variants encoding different isoforms have been found for this gene. [provided by RefSeq, Sep 2008] (NCBI Entrez Gene Database, 7913)

Set type: biological term
Association: gene-biological term associations from literature-supported statements describing functions of genes
Measurement: association by literature curation

Genes (17):
KAT2B, CEBPA, U2AF2, YY1, DAXX, HDAC2, EP300, TP53, PARP1, SET, U2AF1, TERT, RELA, ESR1, DEK, E2F3, CTNNB1
